Organism: Homo sapiens
Source: Rat Genome Database disease ontology annotations
Evidence codes: EXP inferred from experiment; IAGP association of genotype and phenotype; ISS sequence or structural similarity

Genes annotated directly (1):
- GM2A (ganglioside GM2 activator): EXP from CTD; IAGP from ClinVar; IAGP from OMIM; 6 more

Disease: GM2 gangliosidosis, AB variant
A GM2 gangliosidosis that is characterized by normal hexosaminidase A (HEXA) and hexosaminidase B (HEXB) but the inability to form a functional GM2 activator complex.
Identifier: DOID:4795
Synonyms: Activator Deficiency GM2 Gangliosidosis; Activator Deficient Tay Sachs Disease; Activator-Deficient Tay-Sachs Diseases; Gangliosidosis GM2, Type AB; GM2 Activator Deficiencies; GM2 activator deficiency
Parent terms: is a Tay-Sachs disease
